# regulation of non-canonical Wnt signaling pathway

Organism: Bos taurus
Source: Gene Ontology annotations
Aspect: biological process
Evidence codes: IEA electronic annotation

Any process that modulates the frequency, rate or extent of non-canonical Wnt signaling pathway.

Genes annotated directly (2):
- GPC3 (glypican 3): involved in, IEA
- ZNRF3 (zinc and ring finger 3): involved in, IEA

Further genes annotated to more specific terms (10):
A0AAF6ZDH4 DACT1 LOC512869 NKD1 NPHP3 PLEKHA4 RSPO3 SFRP5 SPEF1 WNT5A

Identifier: GO:2000050
Synonyms: regulation of beta-catenin-independent Wnt receptor signaling pathway; regulation of non-canonical Wnt receptor signaling pathway; regulation of non-canonical Wnt receptor signalling pathway; regulation of non-canonical Wnt-activated signaling pathway
Parent terms: is a regulation of Wnt signaling pathway
Regulates: regulates non-canonical Wnt signaling pathway
Child terms with annotated genes: negative regulation of non-canonical Wnt signaling pathway (3); positive regulation of non-canonical Wnt signaling pathway (5); regulation of Wnt signaling pathway, planar cell polarity pathway (6)
